# PD005146

Organism: Homo sapiens
Source: Probes & Drugs

Targets (5):
- DPP4 (dipeptidyl peptidase 4): inhibitor; covalent; biochemical pActivity 7.7
- FAP (fibroblast activation protein alpha): biochemical pActivity 6.04
- DPP9 (dipeptidyl peptidase 9): biochemical pActivity 5.46
- DPP7 (dipeptidyl peptidase 7): biochemical pActivity 6.11
- DPP8 (dipeptidyl peptidase 8): biochemical pActivity 4.89
